Organism: Homo sapiens
Source: ChEA3 tissue library, heart
Content: genes co-expressed with the factor in samples of this tissue

Co-expressed genes (300):
CEP112 ABCC9 UBR2 SIDT1 IL15 COL28A1 N4BP2L2 ANKRD44 ABCA10 EBF1 GLIPR1L2 FAM221A HERC1 CYP4V2 HYKK FCRL2 ASH1L AL049794.1 ZNF234 ANKAR DNAJC24 WDR31 SMARCA2 AFF1 PTPRM
KALRN ZNF283 PGPEP1 PCBD2 DNHD1 ZNF568 GDA CH17-472G23.4 AL354822.1 FGD4 ECPAS LAMA3 DOP1B TMEM212 LIMCH1 ABCA6 ABCA5 ZBTB25 YWHAQP5 DDX60 ADGRB3 KLRD1 ZBTB20 VAV1 TARS3
SCAPER CA5A RP3-509L4.3 IL12RB1 SOS2 TCEANC RAPGEF4 PDE4C RP11-648O15.1 STARD8 SLC52A1 RORA IDO2 AC016712.1 TBC1D8B PRKN GHR ZNF233 MRPS17P1 SFMBT2 ZZEF1 RBM22P2 PBOV1 AC111200.2 SNX18P12
PURA AL365202.1 PHC3 CCL5 TDRD3 AL136097.1 GPR82 PNLIPP1 KLHDC1 GVINP1 NPFFR1 OPHN1 GTF2IP11 KLF8 F8 CFAP54 GTPBP10 RFTN2 SLC25A16 EML1 PPFIBP1 VWA8 GNL3L TRMT2B RP4-701O16.5
SYCP1 DDX60L MPP7 HERC2P8 NR3C2 C15orf40 HERC2P5 NFIA MPV17L PYHIN1 TMEM213 CLK4 ATP5PDP4 PUS10 OR7D2 KIF1B HEATR5B ASB3 UBR3 PLXNC1 PREX2 EGF RP11-77H9.1 ZNF562 HIPK3
KCNA2 RLIMP1 AC009060.1 TACC2 AC073065.3 HERC6 MUSK RALGAPA2 TACC1 ZMYM6 PDE8A PLA2G4C RP11-44D5.1 DNAH1 RP11-176H8.1 ZSCAN30 KCNG4 AC017081.1 AC017081.3 FCAR CFLAR IGHVII-23-1 USP45 ASB14 USF3
ADGRD2 AC074019.2 RP11-709A23.2 GK5 IGSF6 SYNE1 DDX10P1 HERC3 SLC2A5 OLA1P2 TMEM14EP IARS2P1 RPS6P20 RP11-169L17.3 PARP14 BRD10 OXNAD1 ZFAND4 RNF180 KAT2B RP11-346I3.2 SNX18P25 FRY HTN3 RP5-1198O20.5
TMEM105 AC018463.4 PARP9 CXCR6 TMEM145 ZFYVE26 VPS8 TRDN ARNT CTB-159G17.3 PKD1L1 KIAA1217 ST8SIA6 RUNDC3B RNF115 RP11-536C10.3 RPL12P20 PCDHGB8P AGO3 TRAPPC2 C6orf163 AP006285.1 AP006285.2 ACACB RBMS3
DMD ARPIN KIR3DX1 C8orf34 VPS13D AP005901.1 ATP1A4 RP11-333E13.4 ZNF26 ATRX MYCBP2 FGD2 TFDP2 EBF2 AL645728.1 ITGA6 SAMD4A STRN3 CPED1 LRRC57 ZNF546 CYB5R5 AL354828.2 ZNF554 TMCC1
FOXP2 N4BP2L1 LYRM7 ANO2 RP11-339B9.1 ZBTB16 AKAP9 NECTIN4-AS1 PDE6A CH17-60O17.11 IGHVII-44-2D SYNE2 AL132640.1 USP25 HMGB1P39 SPIB BNIP3P28 UPB1 ARHGEF12 ZNF407 ZNF431 MEFV ANK2 UBN2 SPG11
SAG AGO4 SFI1 CTRC LNPEP DNAAF9 AKAP6 ZNF333 C8orf44 ZNF793 B3GALNT2 DCAF6 TCP11L2 TENT2 AC096949.1 TDRD1 RP11-809N15.3 TCEANC2 GUSBP3 ZNF25 CRYZL1 CTD-2540L5.9 AC010287.1 THRB RP11-2I17.1
AC073072.1 AL691477.1 DDX3P1 TMEM131L NAPG PLEKHA3 SLC2A3P2 ATP8A1 BRDT SPATA31G1 AC008759.1 PARP6 AC004824.1 AC004824.2 ZNF780B PDE7A SVIL PPARGC1B MYO9A VIT TERB1 PCNX1 AC073333.1 CAVIN4 SPTBN1

Transcription factor: ESR1 (estrogen receptor 1)
